# superficial stratum of r10BM

Organism: Mus musculus
Source: Enrichr library Allen Brain Atlas
Set type: genes expressed above or below the brain average in a brain structure
Resource: http://www.brain-map.org/

Up-regulated or higher (301):
Cop1, Sell, Hs1bp3, Sema3c, Zfp341, Smarca4, Pou4f1, Tex12, Ccdc15, Gfap, Fam76b, ZNF567, Rras, Jarid2, Cenpp, Nudcd2, Or2v2, Alppl2, Tbxa2r, Fasl, Adcy7, Or4b1, Ptk7, Cavin2, Ccn4,
Ints9, Btc, Dpysl5, Gramd2a, Gpr88, Il15ra, Pate2, Relb, OR8H1, Eddm3b, Trib3, Morn3, Opn4, Nfe2l2, Pkd1l1, MMP23B, Nlrx1, Zc3h8, G3bp1, Nemp1, C3ORF52, Mki67, Ostn, Agpat3, Tmem160,
Bsnd, Ptger3, Pla2g4a, Tmprss11d, Slc25a24, Gjd2, Unc119, Nalf1, Ttll9, Or52b4, Hyal3, Gbx2, Mybpc2, Mettl22, Fbxl9, Slc44a4, Efcab7, Fam149a, Ocm, Tram2, Sema5b, Lgsn, Nsmce1, Mtrf1l, Hoxa9,
Rybp, Rbm4b, Tent5d, Dtx2, Kank2, Creb3l1, Reg3g, Adam19, Armc7, H3c8, Irak3, Pnma5, Lefty1, Iqcf5, Pde4b, Col22a1, Sfrp1, OR2T8, Zdhhc4, Plcxd2, Osr2, Pou4f3, Gbe1, Ephx3, Prr5,
Pik3cg, Pudp, Or52l1, Srpk3, Alg9, Btbd1, Mogat1, Accs, Wdr55, Kmo, Nufip1, Pigw, Dnase1l3, Dpy19l4, Slc4a1, Mypn, Taf1d, Shq1, Ube2g2, Slamf9, Sema4a, Rnf20, Atm, Cideb, Dbp,
Zdhhc12, Zfp518a, Zfp474, Lat, Ctrl, Myl9, Plin5, Trmt11, Foxl1, Chpt1, Panx3, Fhit, Rims4, Adamts16, Slc6a4, Zfp521, Rbm44, Dcstamp, Sec16b, Abcb11, Sass6, Ercc8, Dpm3, Lrrc10b, Dlx5,
Il20ra, Stag3, Spag11b, Zbtb41, Pcolce, Rnf139, Mogat2, Tgm5, Kcng1, Lox, Krtcap2, Cfb, Mpzl2, SLCO6A1, Ano2, Prss21, Prss45, Shh, Trpc3, Srprb, Rabl3, Lck, Parvg, Ypel1, Arg1,
Arrdc2, Nr3c2, Cdh17, Cyp1b1, Cngb3, Htr5a, Maml3, Ryr3, Efhd1, Lrrc42, Tmem204, G6pc1, Ly9, Cradd, Pdcd1, C1d, Selenov, Slc33a2, Grap2, Nkain3, Dpysl4, Tacr1, Slc22a13, Dhrs9, Snai3,
Dapk2, Ikzf1, Samd11, Nlrp12, Abtb2, Pde1c, Tnni3, Gcnt2, Tcfl5, Snx11, Pfn4, Gcnt3, Tgif2lx1, Zfp503, Ccdc34, Cfp, Top2a, C20ORF195, Sfmbt2, Cpxm2, C2, Tns2, Ckap2, Setbp1, Acer1,
Tmem220, Myh7, Eml6, Mall, Zkscan17, Ly75, Cnih3, Cass4, Elmod3, PIH1D3, Mpp4, Hcrtr2, Gba1, Gja8, Mkrn1, Baz2b, Mmp3, Gk5, Il20rb, Stat5a, Cdk6, Aldh1a1, Lmo2, Npm3, Slc7a6os,
Itln1, Cnot6l, Cav1, Gata5, Bdkrb2, ZNF420, Igf1, Rbmx2, Dkk4, Clec12a, Crh, Mis18bp1, Tada2a, Ears2, Abca4, Mustn1, Ccne2, Slf1, Or6s1, Lrrc52, Rpap1, Grin3b, Angptl1, Kdm2b, Pax7,
Gemin4, Riok1, Dcst1, Nhej1, Pard6g, Cox16, Abcg2, Trim28, Ptprcap, Atp10b, Pts, Troap, Zdhhc18, Dock11, Gpn3, Fgb, Tbc1d8b, LGALS9B, Hnf4a, Ano9, Sdr16c5, Gpx7, ZNF362, Mcm2, Tnip3,
Irx4

Down-regulated or lower (300):
Magee1, Creb3, Abr, Psen1, Pik3r2, Nav2, Kcnc1, Mapkapk5, Smad7, Treh, Eif3i, Sars1, Phf1, Dlg5, Rsl1d1, Arid4a, Cops7b, Mcoln1, Hspa5, Pacsin1, Trpm8, Mast1, Tmed10, Hs6st2, Sema6b,
Myh10, Ubqln1, Dffb, Snrpa1, Extl2, Mrpl51, Cmklr2, Nt5c3, Hcfc1, Maged1, Sin3b, Rplp0, Ube2m, Mnt, Prcc, Asxl2, Ogdh, Uhmk1, Rdh16, Chfr, Pcdhb15, Dusp11, Psap, Dgat1, Actr1b,
Rpl24, Serpinb8, Ppp1r26, Arhgef6, Rrs1, Ubl4b, Aplp2, Lin28a, Fry, Kpna6, Prdm11, Gorasp2, Abhd12, Dchs1, Serinc1, Lars1, Tbcb, Rnmt, Mxd3, Bri3bp, Pcdh11x, Spint1, Cib2, Rac1, Cul3,
Cd300c, Slc29a3, Gdap1l1, Mta1, H4c16, Ppp1r18, Gad2, Papss2, Mast2, Togaram2, Rap1gap, Kif1a, C9ORF78, Dop1a, Mknk1, Klhl17, Whr1, Lbh, Nup160, Matr3, Arcn1, Klhl11, Pth2r, Snap25, Arfgap1,
Blk, Mrtfb, Adam23, Aebp2, Sv2a, Exoc3, Dtnb, Chst1, Polr3b, Herc3, Grina, Clic1, Hpse2, Tmem126a, Ndufa5, Dnm1l, Slc9a7, C9ORF41, Sdc3, Zmym6, Itm2a, Wnk1, Pdxk, Fastkd3, Mapk8ip3,
Mga, Dus3l, Dpp6, Anapc5, Arpc5l, Map2k7, Capn7, Lin37, Tmem222, Mettl3, Mrpl43, C5ORF49, Hspa4l, Fam161b, Tubgcp5, Nfe2l1, Atp5pd, Armcx1, Jak2, Slc2a1, Tbl3, Mllt3, Rere, Tpmt, B4galt5,
Tmem165, Pcbp4, Galnt2, Usp19, Cacna2d3, Pla2g4e, Palm, C6ORF136, Mrpl40, Usp20, Pdhb, Imp4, Adipoq, Sfrp5, Mrpl48, Lrfn5, Xpo6, Ank3, Senp6, Mrpl58, Pmvk, Pebp1, Eif2b1, Cdk5rap3, Azi2,
Tmem116, Wdr43, Atl3, Zfp239, Prok2, Mrto4, Parp6, CES3, Frs2, Cnot9, Dpcd, Mllt1, Rnf214, Pak1, Arih2, Dnai4, Aspscr1, Iqcb1, C16ORF45, Scn5a, Isg20, Upk1a, Nfs1, Cpox, Spop,
Def8, Tmx2, Mrps10, Rps6kb2, Eef1a2, Aqp3, Kdm5a, Tm4sf5, Npas3, Calr, Syngr2, Arl3, Tia1, Cirbp, Slc44a2, Hspe1, Nphp3, Cpne3, Gfm2, Ccdc125, Kif22, Syn2, Pole, Slc27a1, Ddx47,
Hsbp1, Nipsnap1, Ak1, Txndc16, Miip, Chpf2, Irf2bp1, Mpst, Il12rb2, Syf2, Cdcp2, Hspa9, Zeb1, RNF113A, Zfp518b, L3mbtl4, Mgst2, Prpf19, Mta2, Psmg1, Lamc1, Nudt3, Loxl3, Myd88, Mlst8,
Phyhipl, Sash3, Snx2, Zfp385a, Cul1, Egln3, Git2, Dnaja3, Eif3e, Psors1c2, Luc7l2, Map3k9, Usf2, Brwd3, G3bp2, Zfp692, Ppp1r13b, Cops7a, B3GNT1, Mrpl1, Pitpnm1, Megf10, Zfp445, Sf3b2, Rnf145,
Samd14, Zfp12, Mon1b, Ankrd27, Cavin3, Lca5, Atat1, Tmem150a, Sh3gl2, Krit1, Akr7a5, Bclaf1, Nipsnap2, Hhex, Scyl2, Pm20d1, Ptges3, Xkr6, Atp1b1, Cnpy3, Ntan1, Acat1, Ppt2, Atxn2, Retreg2
